chemical synaptic transmission, postsynaptic
Caenorhabditis elegans, Gene Ontology annotations

The part of synaptic transmission occurring in the post-synapse: a signal transduction pathway consisting of neurotransmitter receptor activation and its effects on postsynaptic membrane potential and the ionic composition of the postsynaptic cytosol.

Identifier: GO:0099565
Synonyms: postsynaptic process involved in chemical synaptic transmission
Parent terms: is a cell surface receptor signaling pathway; is a nervous system process; part of chemical synaptic transmission
Child terms with annotated genes: excitatory postsynaptic potential (66)
Aspect: biological process
Evidence codes: IEA electronic annotation

Genes annotated directly: involved in, IEA (31):
acr-10 acr-11 acr-14 acr-15 acr-16 acr-17 acr-18 acr-19 acr-2 acr-21 acr-25 acr-3 acr-6 acr-7 acr-8 acr-9 eat-2 lev-1 lev-8 lgc-20 lgc-21 lgc-22 lgc-25 lgc-26 lgc-27
lgc-4 pbo-5 pbo-6 unc-29 unc-38 unc-63

Further genes annotated to more specific terms (35):
acc-1, acc-2, acc-3, acc-4, avr-14, avr-15, exp-1, glc-1, glc-2, glc-4, lgc-23, lgc-24, lgc-28, lgc-32, lgc-33, lgc-39, lgc-40, lgc-41, lgc-42, lgc-44, lgc-45, lgc-46, lgc-47, lgc-48, lgc-49,
lgc-50, lgc-51, lgc-52, lgc-53, lgc-54, lgc-55, lgc-56, lgc-57, lgc-58, mod-1
